Transcription factor: ZNF664 (zinc finger protein 664)
Species: Homo sapiens
Database: ChEA3 tissue library, endocrine glands
Content: genes co-expressed with the factor in samples of this tissue

Co-expressed genes (300):
SYK, DENND1C, ARF3, KIF13B, DSG2, KCNJ16, PTPN23, VMO1, MAP7, PAX1, PVALB, GATA3, IPMK, CADM4, TJP2, LRP10, GREM2, PACS1, YPEL2, DMRT3, FOXL2, MAGEE1, SEPTIN5, RAB19, BSPRY,
CLIC6, BCL2L2, RAB17, HSFX1, GLTPD2, COBL, RAB11FIP5, MAFB, MYO5A, PCDHAC2, ESRRG, SMKR1, MSX2, LYNX1, ETS2, FBLN1, LGI2, SLC7A8, SYCP2L, NCKIPSD, DDR1, ATP5PBP5, RNF217, CHRNA4, HCG4P3,
CISD1, HSPB8, NDRG1, RP11-1223D19.5, EZR, H1-0, CASR, EFCAB14, PTN, PCDHAC1, ARHGEF37, PLA2G3, CTD-2331H12.5, TNK1, SIX1, DSC2, EFNB3, RTKN, PPM1H, NUCB1, DMTN, RAPGEF5, RTN1, SLC12A4, FILIP1L,
SLC4A2, RLN1, KANSL1L, TDRKH, LRRC61, PTMS, RALB, TBC1D1, TNFSF10, DIRAS1, DCTN1, ATP2C1, RCAN1, CYB561, EEIG1, ITGAV, ATP9A, CHGA, MCC, MYO6, MYO1D, HMGXB3, CXCL16, PEX5, GRIK5,
RAB5B, PLCL1, RCBTB1, SV2A, ALOX12B, CRACD, PDE4A, SCAMP5, TNIP1, PLAT, ACTN4, FAM107B, OSGIN2, PRLR, PDLIM1, GCM2, ZMYND11, N4BP3, PHC1P1, RAB15, CRB3, SGK1, TM4SF5, SOWAHB, ATP6AP2,
ODAD4, FLRT3, IL4R, GCNT1, ACTR1B, OTUD1, TINF2, SHTN1, ARL6, CRIM1, GMIP, KIF1C, KCNJ13, YPEL5, EPHA7, ANXA7, GPR162, NLRP5, RAB6C, PALLD, RAP1GAP2, DAXX, CD9, EPN3, PCDHA13,
MLLT6, ADAM23, HOOK1, RAB6D, KLF17P2, TOM1L1, ZBTB4, ATP1A1, PRKCG, ZC3H7B, WDTC1, AC006994.3, AF186192.5, TCEAL2, BX842568.1, CDC50A, CBX7, DNAH11, DCAF12L2, FBXO2, FMN2, PRSS22, CLIP1, ARHGAP44, CSRP1,
ACVR1B, NAP1L2, CGN, FAAH2, EPB41L3, SLC39A6, CD59, TSSK5P, ENTREP2, EMX1, RIBC2, ANKRD34B, CITED2, CNNM3, EPOP, PDGFB, SPINT1, CHD3, KLHDC7B, HMGA1P8, RNF213, BX842568.2, ROR1, SLC9A2, B4GALNT3,
ZBTB45P2, MORN5, PPP1R26, SERINC2, PARD3B, ZBED10P, ZMYND15, DHX40, ZDHHC23, EXD2, CD109, AC112229.1, DMRT2, GAD1, PCDHGB2, ESPN, S100A11, SLAIN1, TTC22, MINK1, TMEM61, PRR18, B4GALNT4, ATP1B1, TIGD4,
EMILIN2, AHCYL1, FGF19, ABCA3, SLC36A1, TEAD3, TNFRSF18, SIGLEC5, FAM25C, DIAPH1, GBP3, SLC12A7, MICALL1, SLC17A5, ENPEP, SLC25A23, MGAT4A, ATP7B, STK38L, CA11, RETREG1, SGPP2, ANO6, SPTB, TC2N,
UPF1, DOP1B, MBP, DHRS7, RGP1, TPSP2, KCNIP3, CCDC92, PLP1, EYA2, PPP1R3B, CFAP95, SEL1L3, RP5-1187M17.10, POPDC2, MEGF8, ENPP4, ZBTB22, LLGL2, SREBF2, CCDC86, NEXMIF, CTC-559E9.9, CAPN2, CLSTN3,
CPLANE2, RAB11FIP3, ID2, TRIM47, MICOS10-NBL1, EPGN, SOCS2, PRDM4, SUN1, FLNB, CDIPT, KL, NFIC, CHDH, LRRFIP1, SELENOI, ERP29, AFAP1, EIF4E3, ADGRG2, LOC102723475, CYP39A1, ACSL3, NPM2, PLA1A
